# hypomyelinating leukodystrophy 20

Organism: Rattus norvegicus
Source: Rat Genome Database disease ontology annotations
Evidence codes: ISO sequence orthology

A hypomyelinating leukodystrophy characterized by progressive loss of developmental milestones starting at about 12 to 16 months of age after normal early development that has material basis in homozygous or compound heterozygous mutation in CNP on chromosome 17q21.2.

Genes annotated directly (1):
- Cnp (2',3'-cyclic nucleotide 3' phosphodiesterase): ISO from OMIM; ISO from ClinVar PMID:25741868

Identifier: DOID:0112153
Synonyms: CNP-RELATED CONDITION; HLD20
Parent terms: is a autosomal recessive disease; is a hypomyelinating leukodystrophy
